GO term: cellular response to trichostatin A
Species: Homo sapiens
Database: Gene Ontology annotations
Description: Any process that results in a change in state or activity of a cell (in terms of movement, secretion, enzyme production, gene expression, etc.) as a result of a trichostatin A stimulus.
Identifier: GO:0035984
Parent terms: is a response to trichostatin A; is a cellular response to antibiotic; is a cellular response to nitrogen compound; is a cellular response to oxygen-containing compound
Aspect: biological process
Evidence codes: ISS sequence or structural similarity

Genes annotated directly (1):
- MEF2C (myocyte enhancer factor 2C): involved in, ISS
